Organism: Mus musculus (genes given as human orthologs)
Source: Harmonizome dataset WikiPathways Pathways 2014
Set type: pathway

Genes (9):
- EXO1 (exonuclease 1)
- LIG1 (DNA ligase 1)
- MLH1 (mutL homolog 1)
- MSH2 (mutS homolog 2)
- MSH6 (mutS homolog 6)
- PCNA (proliferating cell nuclear antigen)
- POLD1 (DNA polymerase delta 1, catalytic subunit)
- RFC1 (replication factor C subunit 1)
- RPA1 (replication protein A1)

Set: Mismatch repair(Mus musculus)
Link: http://www.wikipathways.org/instance/WP1257_r69073
